Disease: benign familial infantile seizures 1
Species: Homo sapiens
Database: Rat Genome Database disease ontology annotations
Description: A benign familial infantile epilepsy that is characterized by afebrile partial complex or generalized tonic-clonic seizures occurring between 3 and 12 months of age with a good response to medication and no neurologic sequelae and that has material basis in the BFIS1 locus mapped to chromosome 19q.
Identifier: DOID:0081114
Synonyms: benign familial infantile convulsions 1; BFIC1; BFIS1
Parent terms: is a autosomal dominant disease; is a benign familial infantile epilepsy
Evidence codes: IAGP association of genotype and phenotype

Genes annotated directly (1):
- SCN2A (sodium voltage-gated channel alpha subunit 2): IAGP from ClinVar
